neuronopathy, distal hereditary motor, type 7B
Homo sapiens, GenCC gene-disease validity submissions

Identifier: MONDO:0011879

Genes (1):
- DCTN1 (dynactin subunit 1): moderate (autosomal dominant, Ambry Genetics); strong (autosomal dominant, Genomics England PanelApp); strong (autosomal dominant, Labcorp Genetics (formerly Invitae)) PMID:12627231 PMID:21902652; strong (autosomal dominant, PanelApp Australia) PMID:12627231 PMID:15326253
